smooth endoplasmic reticulum
Danio rerio, Gene Ontology annotations

The smooth endoplasmic reticulum (smooth ER or SER) has no ribosomes attached to it. The smooth ER is the recipient of the proteins synthesized in the rough ER. Those proteins to be exported are passed to the Golgi complex, the resident proteins are returned to the rough ER and the lysosomal proteins after phosphorylation of their mannose residues are passed to the lysosomes. Glycosylation of the glycoproteins also continues. The smooth ER is the site of synthesis of lipids, including the phospholipids. The membranes of the smooth ER also contain enzymes that catalyze a series of reactions to detoxify both lipid-soluble drugs and harmful products of metabolism. Large quantities of certain compounds such as phenobarbital cause an increase in the amount of the smooth ER.

Identifier: GO:0005790
Synonyms: SER; smooth ER
Parent terms: is a endoplasmic reticulum
Child terms with annotated genes: smooth endoplasmic reticulum membrane (1)
Aspect: cellular component
Evidence codes: IBA biological aspect of ancestor

Genes annotated directly (1):
- ryr1b (ryanodine receptor 1b (skeletal)): is active in, IBA

Further genes annotated to more specific terms (1):
ttyh1
